# cell-cell adhesion

Organism: Danio rerio
Source: ZFIN single-gene phenotypes, by affected structure or process
Aspect: biological process

The attachment of one cell to another cell via adhesion molecules.

Genes whose perturbation gives this phenotype (10):
- amotl1 (angiomotin like 1): (disrupted) y1Tg + MO1-amotl1 ZDB-PUB-090716-12
- cdh11 (cadherin 11, type 2, OB-cadherin (osteoblast)): (disrupted) WT + MO2-cdh11 ZDB-PUB-090716-3
- cdh2 (cadherin 2, type 1, N-cadherin (neuronal)): (disrupted) cdh2<fr7/fr7> ZDB-PUB-020716-24
- hs2st1a (heparan sulfate 2-O-sulfotransferase 1a): (decreased process quality) AB + MO1-hs2st1a ZDB-PUB-120227-9; (decreased process quality) AB + MO2-hs2st1a ZDB-PUB-120227-9
- kank3 (KN motif and ankyrin repeat domains 3): (decreased process quality) WT + MO1-kank3 ZDB-PUB-120306-19
- pou5f3 (POU domain, class 5, transcription factor 3): (disrupted) pou5f3<m793/m793> (AB) ZDB-PUB-080218-29
- prickle1a (prickle homolog 1a): (disrupted) s870Tg + MO1-prickle1a ZDB-PUB-101004-8
- prnpb (prion protein b): (disrupted) WT + MO1-prnpb ZDB-PUB-090318-9; (disrupted) WT + MO2-prnpb ZDB-PUB-090318-9
- rnu12 (RNA, U12 small nuclear): (disrupted) WT + MO1-rnu12 ZDB-PUB-071125-18
- snai1b (snail family zinc finger 1b): (increased occurrence) WT + MO1-snai1b ZDB-PUB-071108-6

Further genes annotated to more specific terms (17):
- arnt2 (aryl hydrocarbon receptor nuclear translocator 2)
- bambia (BMP and activin membrane bound inhibitor a)
- cacnb2a (calcium voltage-gated channel auxiliary subunit beta 2a)
- cdh1 (cadherin 1, type 1, E-cadherin (epithelial))
- cemip2 (cell migration inducing hyaluronidase 2)
- cfl1 (cofilin 1)
- cnpy1 (canopy FGF signaling regulator 1)
- dcbld2 (discoidin, CUB and LCCL domain containing 2)
- esama (endothelial cell adhesion molecule a)
- f8 (coagulation factor VIII, procoagulant component)
- itga2b (integrin subunit alpha 2b)
- lrrc32 (leucine rich repeat containing 32)
- meis2b (Meis homeobox 2b)
- pcdh18a (protocadherin 18a)
- pdgfra (platelet-derived growth factor receptor, alpha polypeptide)
- sbds (SBDS ribosome maturation factor)
- tdgf1 (teratocarcinoma-derived growth factor 1)

Identifier: GO:0098609
Parent terms: is a cell adhesion
Child terms with annotated genes: cell-cell adhesion involved in ameboidal cell migration (2); neuron cell-cell adhesion (1); leukocyte cell-cell adhesion (1); calcium-independent cell-cell adhesion (1); calcium-dependent cell-cell adhesion (1); homotypic cell-cell adhesion (11); cell-cell adhesion mediated by cadherin (3); cell-cell adhesion involved in gastrulation (4)
